GO term: copper-dependent protein binding
Species: Mus musculus
Database: Gene Ontology annotations
Description: Binding to a protein or protein complex, in the presence of copper.
Identifier: GO:0032767
Parent terms: is a protein binding
Aspect: molecular function
Evidence codes: IEA electronic annotation; ISO sequence orthology; ISS sequence or structural similarity

Genes annotated directly (3):
- Atox1 (antioxidant 1 copper chaperone): enables, IEA; ISO
- Atp7a (ATPase, copper transporting, alpha polypeptide): enables, ISS; IEA; ISO
- Fkbp4 (FK506 binding protein 4): enables, ISO; IEA
